peptidase inhibitor activity
Gallus gallus, Gene Ontology annotations

Binds to and stops, prevents or reduces the activity of a peptidase, any enzyme that catalyzes the hydrolysis peptide bonds.

Identifier: GO:0030414
Parent terms: is a enzyme inhibitor activity; is a peptidase regulator activity
Child terms with annotated genes: endopeptidase inhibitor activity (135); peptidyl-dipeptidase inhibitor activity (1)
Aspect: molecular function
Evidence codes: IDA direct assay; IEA electronic annotation; IMP mutant phenotype

Genes annotated directly (1):
- SPINK5 (serine peptidase inhibitor, Kazal type 5): enables, IDA PMID:5104189

Genes annotated directly: enables, IEA (19):
A0A8V0YM38 A0A8V0YTG5 A0A8V0YTH9 ANOS1 CST7 LOC100859272 PARK7 SERPINB1 SIMC1 SPINT4 TFPI TFPI2 TIMP2 TINAGL1 UMODL1 WFDC1 WFDC2 WFIKKN1 WFIKKN2

Shown not to apply (1):
- OVAL (ovalbumin (SERPINB14)): enables, IMP PMID:9126838

Further genes annotated to more specific terms (125):
- TMEFF1 (transmembrane protein with EGF-like and two follistatin-like domains 1)
- P85000
- SERPINF1 (serpin family F member 1)
- SERPINC1 (serpin family C member 1)
- LOC107051508 (kunitz-type protease inhibitor 2-like)
- SERPINF2 (serpin family F member 2)
- C4A (complement C4A (Rodgers blood group))
- ITIH3 (inter-alpha-trypsin inhibitor heavy chain 3)
- SMOC1 (SPARC related modular calcium binding 1)
- AMBP (alpha-1-microglobulin/bikunin precursor)
- SERPINB5 (serpin family B member 5)
- COL6A3 (collagen type VI alpha 3 chain)
- SLCO4C1 (solute carrier organic anion transporter family member 4C1)
- FSTL1 (follistatin like 1)
- AHSG (alpha 2-HS-glycoprotein)
- SPIA3 (serpin family A member 1)
- LOC101749216 (uncharacterized LOC101749216)
- BIRC6 (baculoviral IAP repeat containing 6)
- C4 (complement 4)
- LOC769726 (kazal-type serine protease inhibitor domain-containing protein 1-like)
- LOC107049127 (serpin A3-4-like)
- THBS1 (thrombospondin 1)
- FETUB (fetuin B)
- PSMF1 (proteasome inhibitor subunit 1)
- HTRA1 (HtrA serine peptidase 1)
- FSTL5 (follistatin like 5)
- COL28A1 (collagen type XXVIII alpha 1 chain)
- GAPDH (glyceraldehyde-3-phosphate dehydrogenase)
- USP14 (ubiquitin specific peptidase 14)
- FSTL3 (follistatin like 3)
- RECK (reversion inducing cysteine rich protein with kazal motifs)
- BIRC8 (baculoviral IAP repeat containing 8)
- SLCO1B3 (solute carrier organic anion transporter family member 1B3)
- ITIH6 (inter-alpha-trypsin inhibitor heavy chain family member 6)
- SPOCK2 (SPARC/osteonectin, cwcv and kazal like domains proteoglycan 2)
- CPAMD8 (C3 and PZP like, alpha-2-macroglobulin domain containing 8)
- SPIA5 (serpin family A member 1)
- A2M (alpha-2-macroglobulin)
- SERPINB12 (serpin family B member 12)
- P20740
- SPARC (secreted protein acidic and cysteine rich)
- ITIH5 (inter-alpha-trypsin inhibitor heavy chain family member 5)
- NGF (nerve growth factor)
- SERPINA1 (serpin family A member 1)
- COL7A1 (collagen type VII alpha 1)
- AGRN (agrin)
- LOC101749502 (ovoinhibitor-like)
- TMEFF2 (transmembrane protein with EGF like and two follistatin like domains 2)
- SPIA9 (serpin family A member 1)
- ITIH2 (inter-alpha-trypsin inhibitor heavy chain 2)
- FURIN (furin, paired basic amino acid cleaving enzyme)
- A0A8V0X8L8
- CAST (calpastatin)
- SPINT1 (serine peptidase inhibitor, Kunitz type 1)
- IGFBP7 (insulin like growth factor binding protein 7)
- R4GLT1
- SPINK4 (serine peptidase inhibitor, Kazal type 4)
- SMOC2 (SPARC related modular calcium binding 2)
- SPINK2 (serine peptidase inhibitor, Kazal type 2 (acrosin-trypsin inhibitor))
- OVS4B (ovostatin 4B)
- SLCO3A1 (solute carrier organic anion transporter family member 3A1)
- RARRES1 (retinoic acid receptor responder 1)
- SLCO2A1 (solute carrier organic anion transporter family member 2A1)
- SERPINB10B (serpin peptidase inhibitor, clade B (ovalbumin), member 10 B)
- TF (transferrin (ovotransferrin))
- CFI (complement factor I)
- OVOS4A (ovostatin 4A)
- CST3 (cystatin C)
- SPIA4 (serpin family A member 1)
- CRB2 (crumbs 2, cell polarity complex component)
- SLCO2B1 (solute carrier organic anion transporter family member 2B1)
- SERPINH1 (serpin family H member 1)
- SLCO1C1 (solute carrier organic anion transporter family member 1C1)
- APLP2 (amyloid beta precursor like protein 2)
- SPOCK1 (SPARC/osteonectin, cwcv and kazal like domains proteoglycan 1)
- SLCO5A1 (solute carrier organic anion transporter family member 5A1)
- SERPINE3 (serpin family E member 3)
- SERPINB2 (serpin family B member 2)
- LOC424167 (collagen, type XXVIII, alpha 1-like)
- CSTA (cystatin A)
- SERPINA10 (serpin family A member 10)
- C5 (complement component 5)
- PAPLN (papilin, proteoglycan like sulfated glycoprotein)
- FAM210A (family with sequence similarity 210 member A)
- A0A8V0YII4
- LXN (latexin)
- LOC416696 (collagen, type VII, alpha 1-like)
- AGT (angiotensinogen)
- KNG1 (kininogen 1)
- A0A8V0Y5Z7
- OVALY (ovalbumin-related protein Y (SERPINB14B))
- SPARCL1 (SPARC like 1)
- SLCO1B1 (solute carrier organic anion transporter family member 1B1)
- APP (amyloid beta precursor protein)
- SLCO4A1 (solute carrier organic anion transporter family member 4A1)
- SERPINB10A (serpin peptidase inhibitor, clade B (ovalbumin), member 10 A)
- FSTL4 (follistatin like 4)
- SERPIND1 (serpin family D member 1)
- LOC121107687 (SPARC)
- CAPN2 (calpain 2)
- SPINK7 (serine peptidase inhibitor, Kazal type 7 (putative))
- CSTB (cystatin B)
- CD109 (CD109 molecule)
- A0A8V0YTE6
- SERPING1 (serpin family G member 1)
- A2ML1 (alpha-2-macroglobulin like 1)
- SORL1 (sortilin related receptor 1)
- HTRA3 (HtrA serine peptidase 3)
- BIN1 (bridging integrator 1)
- OVALX (ovalbumin-related protein X (SERPINB14C))
- PTTG2 (pituitary tumor-transforming 2)
- SERPINI1 (serpin family I member 1)
- SPOCK3 (SPARC/osteonectin, cwcv and kazal like domains proteoglycan 3)
- TIMP4 (TIMP metallopeptidase inhibitor 4)
- CRIM1 (cysteine rich transmembrane BMP regulator 1)
- SERPINE2 (serpin family E member 2)
- A2ML2 (alpha-2-macroglobulin like 2)
- LOC101749628 (serine protease inhibitor Kazal-type 6-like)
- FST (follistatin)
- GPC3 (glypican 3)
- KAZALD1 (Kazal type serine peptidase inhibitor domain 1)
- HRG (histidine rich glycoprotein)
- A2ML3 (alpha-2-macroglobulin like 3)
- TIMP3 (TIMP metallopeptidase inhibitor 3)
- SLCO1A2 (solute carrier organic anion transporter family member 1A2)
